microRNA set: chr16 17124061 17124496
Species: Mus musculus
Database: miEAA, miRBase Cluster precursor

microRNAs (2):
mmu-mir-130b, mmu-mir-301b
